Organism: Arabidopsis thaliana
Source: Gene Ontology annotations
Aspect: molecular function
Evidence codes: IBA biological aspect of ancestor; IEA electronic annotation

Genes annotated directly (1):
- TRM11: enables, IEA

Genes annotated directly: enables, IEA; IBA (4):
- AT3G02320
- AT4G17610
- AT5G15810
- AT3G56330

Further genes annotated to more specific terms (5):
AT5G17660 AT5G24840 AT3G56120 TRM10 AT4G27340

GO term: tRNA (guanine) methyltransferase activity
Catalysis of the reaction: S-adenosyl-L-methionine + guanosine in tRNA = S-adenosyl-L-homocysteine + tRNA containing methylguanine.
Identifier: GO:0016423
Synonyms: tRNA (guanosine) methyltransferase activity
Parent terms: is a tRNA methyltransferase activity; is a S-adenosylmethionine-dependent methyltransferase activity
Child terms with annotated genes: tRNA (guanine(46)-N7)-methyltransferase activity (2); tRNA (guanosine(9)-N1)-methyltransferase activity (1); tRNA (guanine(37)-N1)-methyltransferase activity (2); tRNA (guanine(18)-2'-O-ribose)-methyltransferase activity (1); tRNA (guanine(10)-N2)-methyltransferase activity (1); tRNA (guanine(26)-N2)-dimethyltransferase activity (3)
